Gene set: PMC7469991 F1
Species: Homo sapiens
Database: Enrichr library PFOCR Pathways 2023
Study: PMC7469991
Set type: genes read from a pathway figure of a published paper
Resource: https://pfocr.wikipathways.org/

Genes (13):
SLC34A2, MAK, SMAD4, PTEN, STAT3, YES1, RASSF8, MST1, SUFU, POU2F2, BMI1, MYC, YAP1
